hnsccs
Homo sapiens, Harmonizome dataset GeneRIF Biological Term Annotations

Set type: biological term
Association: gene-biological term associations from literature-supported statements describing functions of genes
Measurement: association by literature curation

Genes (8):
CEACAM6, SNAI1, TP53, TP63, BIRC2, YAP1, NBN, LAMC2
